pyridoxine-dependent epilepsy
Danio rerio, Alliance of Genome Resources disease annotations

An epilepsy that is characterized by intractable seizures within the first weeks to months of life that are not controlled with antiepileptic drugs but respond both clinically and electrographically to large daily supplements of pyridoxine.

Identifier: DOID:0080768
Synonyms: EPD; PDE; pyridoxine dependency; pyridoxine dependency with seizures; pyridoxine-dependent seizures; vitamin B6-dependent seizures
Parent terms: is a autosomal recessive disease; is a early-onset epilepsy
Child terms with annotated genes: early-onset vitamin B6-dependent epilepsy 4 (1); early-onset vitamin B6-dependent epilepsy 1 (1)
Evidence codes: IEA electronic annotation; TAS traceable author statement

Associated genes (1):
- aldh7a1 (aldehyde dehydrogenase 7 family, member A1): implicated, TAS (zf2074) PMID:34495967; TAS (zf2074) PMID:29053735 | implicated via orthology, IEA based on Aldh7a1 (Mmu)

Further genes annotated to more specific terms (1):
- plpbp (pyridoxal phosphate binding protein)
